# atelosteogenesis

Organism: Xenopus laevis
Source: Alliance of Genome Resources disease annotations
Evidence codes: IEA electronic annotation

An osteochondrodysplasia that is characterized by specific patterns of aplasia/hypoplasia of humeri, femora, spine in newborns.

Associated genes (5):
- slc26a2.L (solute carrier family 26 member 2 L homeolog): implicated via orthology, IEA based on SLC26A2 (Hsa)
- flnb.L (filamin B L homeolog): implicated via orthology, IEA based on FLNB (Hsa)
- slc26a2.2.L (solute carrier family 26 (sulfate transporter), member 2, gene 2 L homeolog): implicated via orthology, IEA based on SLC26A2 (Hsa)
- slc26a2.S (solute carrier family 26 member 2 S homeolog): implicated via orthology, IEA based on SLC26A2 (Hsa)
- slc26a2.2.S (solute carrier family 26 (sulfate transporter), member 2, gene 2 S homeolog): implicated via orthology, IEA based on SLC26A2 (Hsa)

Identifier: DOID:0050648
Parent terms: is a spinal disease; is a osteochondrodysplasia
